Curated Gene Ontology annotations of one organism
Evidence codes: ISS sequence or structural similarity

clathrin-dependent endocytosis of virus by host cell (biological process, GO:0075512)
- ORF2 (Capsid polyprotein VP90): involved in, ISS

T=3 icosahedral viral capsid (cellular component, GO:0039617)
- ORF2: located in, ISS

host extracellular region (cellular component, GO:0043655)
- ORF2: located in, ISS

Organism: Human astrovirus 3
